TG(14:0/14:0/20:3n6)
Homo sapiens, Harmonizome dataset HMDB Metabolites of Enzymes

Link: http://www.hmdb.ca/metabolites/HMDB42079
Set type: metabolite
Association: protein-metabolite associations by manual literature curation
Measurement: association by literature curation

Genes (34):
- APOA1 (apolipoprotein A1)
- APOA4 (apolipoprotein A4)
- APOA5 (apolipoprotein A5)
- APOB (apolipoprotein B)
- APOC3 (apolipoprotein C3)
- APOE (apolipoprotein E)
- CD36 (CD36 molecule (CD36 blood group))
- CEL (carboxyl ester lipase)
- CES1 (carboxylesterase 1)
- CETP (cholesteryl ester transfer protein)
- CPT1A (carnitine palmitoyltransferase 1A)
- CPT1B (carnitine palmitoyltransferase 1B)
- CPT2 (carnitine palmitoyltransferase 2)
- DGAT1 (diacylglycerol O-acyltransferase 1)
- DGAT2 (diacylglycerol O-acyltransferase 2)
- LIPA (lipase A, lysosomal acid type)
- LIPC (lipase C, hepatic type)
- LIPE (lipase E, hormone sensitive type)
- LIPF (lipase F, gastric type)
- LIPG (lipase G, endothelial type)
- LPL (lipoprotein lipase)
- MGLL (monoglyceride lipase)
- MOGAT1 (monoacylglycerol O-acyltransferase 1)
- MOGAT2 (monoacylglycerol O-acyltransferase 2)
- MOGAT3 (monoacylglycerol O-acyltransferase 3)
- MTTP (microsomal triglyceride transfer protein)
- P4HB (prolyl 4-hydroxylase subunit beta)
- PLB1 (phospholipase B1)
- PNLIP (pancreatic lipase)
- PNLIPRP1 (pancreatic lipase related protein 1)
- PNLIPRP2 (pancreatic lipase related protein 2 (gene/pseudogene))
- PNPLA3 (patatin like domain 3, 1-acylglycerol-3-phosphate O-acyltransferase)
- PNPLA4 (patatin like domain 4, phospholipase and triacylglycerol lipase)
- SLC27A1 (solute carrier family 27 member 1)
